Gene set: Liver Failure, Acute
Species: Homo sapiens
Database: Harmonizome dataset DisGeNET Gene-Disease Associations
Link: https://www.disgenet.org/browser/0/1/0/C0162557
Set type: disease
Association: gene-disease associations curated from genetic association studies
Measurement: genetic association by data aggregation from genome-wide association and other genetic association studies

Genes (267):
APOA5, SLC12A2, CCL4, CD74, DGUOK, NUP62, VIP, GPR35, LMLN, ACAD9, CX3CR1, MSC, TFEB, BST2, PARP9, HAVCR1, DDIT3, PTGS2, GSK3B, UCP2, CTNNB1, AFM, CACNA1S, TRMU, GFM1,
CCL2, INS-IGF2, FABP1, PPP1R11, TLR2, SHANK3, SERPINE1, PPIG, STX18, ACKR3, EXOSC3, SOAT1, CASP8, HDAC6, THBS1, SLC1A2, PIM1, STON1, BCL2L11, KLF6, SCO1, ACP3, CYC1, PIK3IP1, BECN1,
MAPK8, PRKAB1, THPO, INHBA, FCGR3A, MST1, ITGAM, IFNA13, NT5E, TXN, TLR4, SIRT2, ATG7, OTC, STAR, KCTD9, ITCH, IL18, CASP3, RINT1, IL2, ABCG2, FCGR3B, MPV17, MARS1,
SDC1, LONP1, MT-CO2, PIM3, ESR1, ATP7B, TXNIP, IFNG, FGA, MPO, HMOX1, LTC4S, CCL27, POMC, SERPINF2, FOXO3, STAT1, ALDOB, RGN, HAMP, IKZF1, HMGB1, VPS13A, GTF2H1, F2,
OPN1SW, IL1A, NBAS, CYP2E1, CYP1A2, POLG, MFN2, NOS3, PIK3CG, JAK2, SLC6A12, TIMELESS, HSPA8, FAH, CXCR3, FST, TLR3, WNK1, IFNA1, AR, CGA, SYT1, CASP9, AHSG, SIGLEC9,
COL1A2, ALAS1, PPARA, BID, SERPINC1, MSMB, TLR9, GFAP, SIRT1, SERAC1, TNFAIP6, CD14, PDLIM3, CCR5, TNFRSF10B, TBC1D9, GTF2A1L, FASLG, PEBP1, GFER, ALPP, NLRP3, KRT18, IL6, F5,
ATM, PIK3CB, CAST, IFNB1, G6PD, SQSTM1, PORCN, OCLN, TMPRSS13, HSPA5, GABPA, RRM2B, SLPI, KCNJ10, POLG2, RBP4, PANX1, GPT, PIK3CA, MEFV, AHR, MYD88, HSPG2, RHD, DCTN4,
PTAFR, IL1RN, TGFB1, CRP, KMT2A, CXCL16, CXCL8, CTLA4, PRKAA2, EVA1A, IL1R1, CSF3, ABCC2, CASP12, FAS, TP53, PPARGC1B, HGF, TGFBR2, PPP2R5A, AIM2, CD40LG, NOS2, ALB, CD86,
AFP, IFNL3, HDAC2, ACADM, VWF, SLC25A37, EIF2AK3, MET, CYP3A4, YAP1, MAP3K7, ABCB6, PIK3CD, UGT2B7, AKT1, FABP7, INS, GPNMB, SOCS1, TNFAIP3, ATRNL1, LARS1, ASRGL1, BCHE, IL10,
SLC27A5, STON1-GTF2A1L, S100A12, SLA2, SESN2, KRT8, ERO1A, CXCL12, SCYL1, HADH, PRKAA1, BTBD8, S100A10, NFE2L2, ID1, HIF1A, BCL2, KHDRBS1, THBD, RIPK1, HLA-B, TNF, ARHGEF5, BRIP1, GC,
AQP4, CEL, FBP1, DHDDS, GORASP1, ABCB1, TCF4, STAT3, RYR1, GSDMD, HNF4A, IL1B, ENTPD1, CYSLTR1, SLC17A5, NAT10, RELA
